NORAD (Homo sapiens): relations recorded in curated interaction databases

NORAD interacts with HNRNPH1 (BioGRID) [PMID 26760575]; MOV10 (BioGRID) [PMID 22658674]; NXF1 (BioGRID) [PMID 22658674]; TNIP2 (BioGRID) [PMID 27609421]; USP40 (BioGRID) [PMID 35605301].